# Hemolysis MP:0010163

Organism: Mus musculus
Source: Enrichr library MGI Mammalian Phenotype Level 4 2024
Set type: genes associated with a phenotype
Resource: http://www.informatics.jax.org/

Genes (9):
Ank1 Mfsd2b Rasa3 Sgms2 Slc11a2 Slc4a1 Spta1 Sptb Uros
